Organism: Homo sapiens
Source: Harmonizome dataset Pathway Commons Protein-Protein Interactions
Set type: interacting protein
Association: protein-protein associations from low-throughput or high-throughput protein-protein interaction data
Measurement: association by data aggregation

Genes (3):
JAK2, IL7R, TSLP

Gene list: CRLF2
cytokine receptor-like factor 2. This gene encodes a member of the type I cytokine receptor family. The encoded protein is a receptor for thymic stromal lymphopoietin (TSLP). Together with the interleukin 7 receptor (IL7R), the encoded protein and TSLP activate STAT3, STAT5, and JAK2 pathways, which control processes such as cell proliferation and development of the hematopoietic system. Rearrangement of this gene with immunoglobulin heavy chain gene (IGH) on chromosome 14, or with P2Y purinoceptor 8 gene (P2RY8) on the same X or Y chromosomes is associated with B-progenitor acute lymphoblastic leukemia (ALL) and Down syndrome ALL. Alternatively spliced transcript variants have been found for this gene. [provided by RefSeq, Sep 2014] (NCBI Entrez Gene Database, 64109)
Link: http://www.ncbi.nlm.nih.gov/gene/64109
